Set: Thinking and speaking disturbances
Species: Homo sapiens
Database: Enrichr library DisGeNET
Set type: genes associated with a disease
Resource: https://www.disgenet.org

Genes (15):
ALG8 BDNF CLU EPO FUS HIF1A HSP90AA1 LDLR LEP REN SETD2 SHBG SKP2 SLC6A4 TARDBP
